Organism: Homo sapiens
Source: Enrichr library Transcription Factor PPIs
Set type: proteins that physically interact with the named protein or belong to its complex

Genes (15):
CREB1, CREBBP, EYA1, EYA3, HDAC1, HDAC3, JUN, NAGK, NCOR1, SIN3A, SIX6, SMAD3, SMAD4, UBC, UBE2I

Set: DACH1
